Organism: Homo sapiens
Source: Enrichr library WikiPathway 2023 Human
Set type: genes taking part in a curated pathway
Resource: https://www.wikipathways.org/

Genes (9):
PCCB, BTD, MCCC2, PC, ACACA, MCCC1, ACACB, HLCS, PCCA

Gene set: Biotin Metabolism Including IMDs WP5031
